# absent amniotic folds

Organism: Mus musculus
Source: Mouse Genome Informatics, Mammalian Phenotype annotations of single-gene genotypes

failure of the amnion to form involutions

Genes whose perturbation gives this phenotype (7):
- Acvr1 (activin A receptor, type 1): Acvr1<tm1Enl>/Acvr1<tm1Enl> PMID:10226013
- Becn1 (beclin 1, autophagy related): Becn1<tm1Htz>/Becn1<tm1Htz> PMID:14657337
- Brca1 (breast cancer 1, early onset): Brca1<tm1Arge>/Brca1<tm1Arge> PMID:9171368
- Ctnnb1 (catenin beta 1): Ctnnb1<tm1Max>/Ctnnb1<tm1Max> PMID:8582267
- Nodal (nodal growth differentiation factor): Nodal<TgR(MPSVNeo)413.dRob>/Nodal<TgR(MPSVNeo)413.dRob> PMID:7924997
- Prmt1 (protein arginine N-methyltransferase 1): Prmt1<Gt(U3BetaGeo)7.4.2Rul>/Prmt1<Gt(U3BetaGeo)7.4.2Rul> PMID:10848611
- Wnt3 (WNT family member 3): Wnt3<tm1Brd>/Wnt3<tm1Brd> PMID:10431240

Identifier: MP:0001710
Synonyms: absence of amniotic folds
Parent terms: is a abnormal amnion morphology
